Organism: Homo sapiens
Source: MSigDB 2026.2.Hs, GO biological process

Members (246):
AACS ABAT ABCA12 ABCC8 ABCG1 ACHE ACSL4 ADAM8 ADAM9 ADCY5 ADCY8 ADORA2A ADRA2A ADRA2C ADTRP ALDOA ALOX5 ANG ANKRD1 APBB1 APBB3 APOE ARF6 ARFIP1 ARRB1
ATP13A2 BAD BAIAP3 BLK BMAL1 BMP6 BMP8A BRSK2 BSG C1QTNF3 C2CD2L CACNA2D1 CACNG4 CAMP CAPN10 CARTPT CASR CCL5 CCN3 CD200 CD2AP CD33 CD38 CDK16 CELA2A
CHGA CLOCK CPT1A CYP51A1 DISP1 DNAJC1 DNM1L DOC2B DPH3 DRD2 DRD3 DRD4 DYNLL1 EFNA5 EIPR1 ENSA EPHA5 ERP29 EXPH5 F2R F2RL1 FAM3D FFAR1 FGA FGB
FGG FOXA2 FOXO1 FRMD4A G6PC2 GCG GCK GHRL GIP GIPR GLUD1 GNAO1 GNAS GNAZ GOLPH3 GOLPH3L GPER1 GPLD1 GPRC6A HADH HCAR2 HLA-DRB1 HMGCR HNF1A HNF4A
IDH2 IER3IP1 IFNG IGF1 IL12A IL12B IL13 IL1A IL1B IL6 IL6R IL6ST INHBB INS IRS1 IRS2 ISL1 JAGN1 JAK2 KCNA5 KCNB1 KCNJ11 KCNK16 KLF7 KRT20
LRRC8A MCU MIDN MIR146A MIR199A1 MIR199B MIR19A MIR19B1 MIR29B1 MIR30C1 MIR766 MIR93 MLXIPL MRGPRE MTNR1B MYH10 MYO18A MYRIP NADK NEUROD1 NKX6-1 NLGN2 NMU NNAT NOS2
NPFF NR0B2 NR1D1 NR1H3 NR1H4 OPRM1 OR51E2 OSBP OXCT1 P3H1 PCK2 PDE1C PDE8B PDX1 PER2 PICK1 PIM3 PLA2G1B PLA2G6 POFUT3 POFUT4 PPARD PPARG PPIA PPID
PPP3CB PRKACA PRKACB PRKACG PRKCA PRKN PSMD9 PTPN23 RAB11FIP1 RAB11FIP3 RAB11FIP5 RAC1 RAPGEF3 RAPGEF4 RBP4 REST RFX3 RFX6 RHBDF1 RHBDF2 RPH3AL RSAD2 SAA1 SERGEF SIRT3
SIRT4 SIRT6 SLC12A2 SLC16A1 SLC25A22 SLC2A2 SLC30A8 SLC8B1 SLC9B2 SNAP25 SOX4 SRI SRRM3 SSTR5 STX1A STX4 STXBP4 SYBU SYT4 SYT7 SYTL4 TARDBP TCF7L2 TFAP2B TGFB1
TGFB2 TGFB3 TLR2 TLR4 TM7SF3 TMED10 TMEM181 TNF TREM2 TRPA1 TRPM4 TRPM5 TUNAR UCN3 UCP2 UNC13B UQCC2 VEGFC VPS35 WLS ZBED6

Gene list: GOBP_REGULATION_OF_PROTEIN_SECRETION
regulation of protein secretion
Exact source: GO:0050708
